Organism: Homo sapiens
Source: GeneSigDB
Tissue: Leukemia
Study organism: Human
Platform: Agilent_HumanGenome
Source paper: PMID 20068100, TableS51

Genes (150):
- RAB12 (RAB12, member RAS oncogene family)
- PSEN2 (presenilin 2)
- KRT38 (keratin 38)
- MRPS10 (mitochondrial ribosomal protein S10)
- TUBB6 (tubulin beta 6 class V)
- HIVEP3 (HIVEP zinc finger 3)
- SRC (SRC proto-oncogene, non-receptor tyrosine kinase)
- TMEM165 (transmembrane protein 165)
- GATB (glutamyl-tRNA amidotransferase subunit B)
- N4BP1 (NEDD4 binding protein 1)
- USP3 (ubiquitin specific peptidase 3)
- FUOM (fucose mutarotase)
- NPRL3 (NPR3 like, GATOR1 complex subunit)
- UBE2W (ubiquitin conjugating enzyme E2 W)
- ENTREP3 (endosomal transmembrane epsin interactor 3)
- SERPINB4 (serpin family B member 4)
- SERINC3 (serine incorporator 3)
- PDIA4 (protein disulfide isomerase family A member 4)
- VPS4B (vacuolar protein sorting 4 homolog B)
- NEDD1 (NEDD1 gamma-tubulin ring complex targeting factor)
- ANKRD20A2P (ankyrin repeat domain 20 family member A2, pseudogene)
- HEYL (hes related family bHLH transcription factor with YRPW motif like)
- IGF2R (insulin like growth factor 2 receptor)
- MED28 (mediator complex subunit 28)
- LAG3 (lymphocyte activating 3)
- VMA21 (vacuolar ATPase assembly factor VMA21)
- GTPBP3 (GTP binding protein 3, mitochondrial)
- PJA2 (praja ring finger ubiquitin ligase 2)
- EVC2 (EvC ciliary complex subunit 2)
- AP3M2 (adaptor related protein complex 3 subunit mu 2)
- NR2E3 (nuclear receptor subfamily 2 group E member 3)
- PTPN20 (protein tyrosine phosphatase non-receptor type 20)
- SLC2A4RG (SLC2A4 regulator)
- HRAS (HRas proto-oncogene, GTPase)
- SMAD4 (SMAD family member 4)
- PPDPF (pancreatic progenitor cell differentiation and proliferation factor)
- ALPG (alkaline phosphatase, germ cell)
- VEGFB (vascular endothelial growth factor B)
- PTDSS2 (phosphatidylserine synthase 2)
- EPS15 (epidermal growth factor receptor pathway substrate 15)
- EMCN (endomucin)
- IGKC (immunoglobulin kappa constant)
- CPSF6 (cleavage and polyadenylation specific factor 6)
- GPAT2 (glycerol-3-phosphate acyltransferase 2, mitochondrial)
- RBBP4 (RB binding protein 4, chromatin remodeling factor)
- MPND (MPN domain containing)
- PLG (plasminogen)
- TPSB2 (tryptase beta 2)
- CD72 (CD72 molecule)
- ANKRD20A11P (ankyrin repeat domain 20 family member A11, pseudogene)
- SEPTIN4 (septin 4)
- ZNF346 (zinc finger protein 346)
- PRKAR1A (protein kinase cAMP-dependent type I regulatory subunit alpha)
- TBL1XR1 (TBL1X/Y related 1)
- EXOC7 (exocyst complex component 7)
- LYPLA1 (lysophospholipase 1)
- AKIRIN1 (akirin 1)
- LRIG1 (leucine rich repeats and immunoglobulin like domains 1)
- TIA1 (TIA1 cytotoxic granule associated RNA binding protein)
- SMARCA4 (SWI/SNF related BAF chromatin remodeling complex subunit ATPase 4)
- H3-3A (H3.3 histone A)
- TXLNA (taxilin alpha)
- PAPOLA (poly(A) polymerase alpha)
- UBL3 (ubiquitin like 3)
- GHDC (GH3 domain containing)
- NAV2 (neuron navigator 2)
- RBSN (rabenosyn, RAB effector)
- RBM22 (RNA binding motif protein 22)
- TIFA (TRAF interacting protein with forkhead associated domain)
- INSIG1 (insulin induced gene 1)
- RALB (RAS like proto-oncogene B)
- SPMIP3 (sperm microtubule inner protein 3)
- ACOX1 (acyl-CoA oxidase 1)
- SLC48A1 (solute carrier family 48 member 1)
- ERBIN (erbb2 interacting protein)
- EMC1 (ER membrane protein complex subunit 1)
- CELF4 (CUGBP Elav-like family member 4)
- BCOR (BCL6 corepressor)
- CA11 (carbonic anhydrase 11 (inactive))
- CRBN (cereblon)
- SPOP (speckle type BTB/POZ protein)
- THAP6 (THAP domain containing 6)
- CELF1 (CUGBP Elav-like family member 1)
- MAML1 (mastermind like transcriptional coactivator 1)
- TNKS (tankyrase)
- TP53I11 (tumor protein p53 inducible protein 11)
- EXOC5 (exocyst complex component 5)
- CANX (calnexin)
- MAPK1 (mitogen-activated protein kinase 1)
- BMP8A (bone morphogenetic protein 8a)
- SLC27A5 (solute carrier family 27 member 5)
- MAN2A2 (mannosidase alpha class 2A member 2)
- YIPF4 (Yip1 domain family member 4)
- SLC15A4 (solute carrier family 15 member 4)
- DIDO1 (death inducer-obliterator 1)
- GCH1 (GTP cyclohydrolase 1)
- ZNFX1 (zinc finger NFX1-type containing 1)
- BRCC3 (BRCA1/BRCA2-containing complex subunit 3)
- SEPTIN7 (septin 7)
- SLC38A2 (solute carrier family 38 member 2)
- OSGIN2 (oxidative stress induced growth inhibitor family member 2)
- SLC37A2 (solute carrier family 37 member 2)
- CCDC107 (coiled-coil domain containing 107)
- METTL16 (methyltransferase 16, RNA N6-adenosine)
- SNORA70 (small nucleolar RNA, H/ACA box 70)
- HSP90B1 (heat shock protein 90 beta family member 1)
- FBXO2 (F-box protein 2)
- NT5C2 (5'-nucleotidase, cytosolic II)
- PDCD4 (programmed cell death 4)
- TUBB2A (tubulin beta 2A class IIa)
- SSBP2 (single stranded DNA binding protein 2)
- BMP8B (bone morphogenetic protein 8b)
- RESF1 (retroelement silencing factor 1)
- BCL10 (BCL10 immune signaling adaptor)
- CEP120 (centrosomal protein 120)
- SOCS5 (suppressor of cytokine signaling 5)
- AFMID (arylformamidase)
- SIK1 (salt inducible kinase 1)
- LGR6 (leucine rich repeat containing G protein-coupled receptor 6)
- FAAP20 (FA core complex associated protein 20)
- MYO7A (myosin VIIA)
- ENPP6 (ectonucleotide pyrophosphatase/phosphodiesterase 6)
- USP8 (ubiquitin specific peptidase 8)
- SUDS3 (SIN3A corepressor complex component SDS3)
- NT5E (5'-nucleotidase ecto)
- PELI3 (pellino E3 ubiquitin protein ligase family member 3)
- ACTR2 (actin related protein 2)
- FAM89B (family with sequence similarity 89 member B)
- INTS4 (integrator complex subunit 4)
- MARCHF7 (membrane associated ring-CH-type finger 7)
- LCN8 (lipocalin 8)
- RASSF5 (Ras association domain family member 5)
- CARD6 (caspase recruitment domain family member 6)
- COA7 (cytochrome c oxidase assembly factor 7)
- TMX4 (thioredoxin related transmembrane protein 4)
- COMTD1 (catechol-O-methyltransferase domain containing 1)
- APCDD1 (APC down-regulated 1)
- RNF13 (ring finger protein 13)
- TSPAN4 (tetraspanin 4)
- TBP (TATA-box binding protein)
- TMEM41B (transmembrane protein 41B)
- NENF (neudesin neurotrophic factor)
- ANKMY1 (ankyrin repeat and MYND domain containing 1)
- SERP1 (stress associated endoplasmic reticulum protein 1)
- PPP1R3B (protein phosphatase 1 regulatory subunit 3B)
- TMEM74B (transmembrane protein 74B)
- TBK1 (TANK binding kinase 1)
- PPP1CB (protein phosphatase 1 catalytic subunit beta)
- GLYCTK (glycerate kinase)
- SIGIRR (single Ig and TIR domain containing)

Signature: Leukemia_Bomben10_212genes
Table S5. Differentially expressed genes as assessed by multi-SAM analysis between M IGHV3-23 and M non-IGHV3-23 CLL * genes with a modulated expression upon miR-15a and miR-16-1 transfection; see reference (37).  ? genes whose expression is controlled and regulated by miR-15a and miR-16 according to GSEA analysis   
